GO term: protein-arginine deiminase activity
Species: Arabidopsis thaliana
Database: Gene Ontology annotations
Description: Catalysis of the reaction: H2O + L-arginyl-[protein] = L-citrullyl-[protein] + NH4+, resulting in citrullination of the target protein. This reaction is calcium-dependent.
Identifier: GO:0004668
Parent terms: is a hydrolase activity, acting on carbon-nitrogen (but not peptide) bonds, in linear amidines
Aspect: molecular function
Evidence codes: IEA electronic annotation

Genes annotated directly (1):
- EMB1873 (porphyromonas-type peptidyl-arginine deiminase family protein): enables, IEA
